Disease: Anorexia and bulimia syndrome
Species: Homo sapiens
Database: DisGeNET, all sources
UMLS: C0497397
Class: Disease or Syndrome

Score below 0.1, mostly text-mined (7):
- HTR2A (5-hydroxytryptamine receptor 2A)
- LEP (leptin)
- BDNF (brain derived neurotrophic factor)
- CNR1 (cannabinoid receptor 1)
- FAAH (fatty acid amide hydrolase)
- MCL1 (MCL1 apoptosis regulator, BCL2 family member)
- CLOCK (clock circadian regulator)
